microRNA set: Zfp536
Species: Mus musculus
Database: miEAA, miRTarBase mature

microRNAs (1):
mmu-miR-124-3p
